GO term: high-density lipoprotein particle
Species: Xenopus laevis
Database: Gene Ontology annotations
Description: A lipoprotein particle with a high density (typically 1.063-1.21 g/ml) and a diameter of 5-10 nm that contains APOAs and may contain APOCs and APOE; found in blood and carries lipids from body tissues to the liver as part of the reverse cholesterol transport process.
Identifier: GO:0034364
Synonyms: HDL complex; HDL particle; high-density lipoprotein class complex
Parent terms: is a plasma lipoprotein particle
Aspect: cellular component
Evidence codes: IEA electronic annotation

Genes annotated directly (1):
- cetp.L (cholesteryl ester transfer protein L homeolog): part of, IEA
